Gene set: DNA Replication R-HSA-69306
Species: Homo sapiens
Database: Enrichr library Reactome 2022
Set type: genes taking part in a curated pathway
Resource: https://reactome.org/download-data

Genes (155):
UBB, ORC4, PSMA2, CDC45, POLE4, POLD2, RFC3, CCNA2, CDC27, MCM5, POLD3, ANAPC16, MCM10, PSMA5, H2BC4, SEM1, H2AC14, MCM3, PSMD3, H3C13, UBA52, PSMB2, H2BC12, CUL1, PSMD4,
POLA2, UBE2C, PSMD9, PSMD14, PSMD8, PSMA4, ANAPC7, PSMD12, PSMD7, PSMC3, POLE, RPA3, RPA4, POLE2, PSMD5, SLC25A2, POLD1, POLD4, CDT1, H2AC19, PSME1, H2AX, UBE2E1, H2BC15, PSMB1,
PSMD6, ANAPC15, PSMC4, KPNA6, LRIG1, PSMD10, H2AJ, GINS2, DNA2, ORC5, H2AB1, PSMC6, RFC2, PSMA6, H2BC9, GINS4, MCM7, H2BC5, ANAPC1, FEN1, KPNA1, RBX1, H2AC6, ANAPC5, UBC,
H2AC20, CDC26, CDC16, CCNA1, PRIM1, H2BC11, PSME3, FZR1, CCNE1, CDC7, H3-3B, H2AZ2, PSMC2, MCM8, UBE2D1, SKP1, DBF4, GINS1, H2AC7, ORC6, PSMB8, POLR1B, POLE3, GMNN, PSMB5,
H2AZ1, GINS3, CDC23, PSMB6, MCM4, SLC19A1, POLA1, RPS27A, ANAPC2, KPNB1, ANAPC4, PSMB4, PSMD13, SLC25A15, PSMB9, PRIM2, H2BC3, PSMF1, H2BC12L, PSMB3, H2BC13, ORC3, ANAPC10, H4C15, ANAPC11,
CCNE2, PSMC5, H2BC14, PCNA, H2BC21, POLR1A, MCM6, PSME4, PSMA1, PSMA7, CDK2, CDC6, H3C7, PSMD11, PSMB11, H2AC4, RFC4, PSME2, PSMA3, H2BC1, SKP2, H2BC26, PSMB7, PSMC1, PSMA8,
H2BC17, PSMD2, PSMB10, UBE2S, RFC5
